microRNA set: transmembrane-ephrin receptor activity (GO:0005005)
Species: Rattus norvegicus
Database: miEAA, GO Annotations indirect mature

microRNAs (1):
rno-miR-93-5p
